Set: NKX2-1-AS1
Species: Homo sapiens
Database: Enrichr library lncHUB lncRNA Co-Expression
Set type: genes whose expression correlates most with the named gene across public RNA-seq samples
Resource: https://amp.pharm.mssm.edu/lnchub/

Genes (100):
AFAP1L2 AFF1 AK1 APLP2 ARMCX2 ATP13A4 ATP8A1 BMAL1 C16orf89 CDC50B CLIC2 CLIP4 COL4A3 COL8A1 CPQ CRYGN CTSB CYRIA DAPK2 DOCK9 DRC11 DTX4 DUOX1 DUOXA1 DUSP6
ECRG4 ENTPD1 EPOR ESYT3 FOXE1 FRMD3 FSCN2 GABRB2 GOLGA8B HHEX HIRA HOPX INPP5J ITGA9 IYD KCNJ15 KCNJ16 LCA5 LCN12 LIPG LMO3 LPCAT2 MBIP MGAT4C MTHFR
MUC15 NKX2-1 NOD1 NPC2 NPNT OCLN PAX8 PBXIP1 PDE5A PDE8B PLPP3 RAPGEF3 RGL3 RHOBTB2 RPS6KA2 RSPH6A RTL4 RXRG SFTA3 SH3BGRL2 SHE SHROOM4 SLC17A5 SLC22A31 SLC25A29
SLC26A4 SLC34A2 SLC4A5 SNX1 SNX25 SNX5 SPRING1 ST3GAL5 ST6GAL2 STX12 SYTL3 TCERG1L TDRP TENM1 TG TMED4 TMEM243 TMEM50B TPMT TSHR VSTM4 WDR86 ZBED2 ZNF319 ZNF486
